positive regulation of metabolic process
Mus musculus, miEAA, miRPathDB GO Biological process mature

microRNAs (8):
- mmu-miR-1932
- mmu-miR-1960
- mmu-miR-206-3p
- mmu-miR-27a-5p
- mmu-miR-3080-3p
- mmu-miR-450a-5p
- mmu-miR-532-5p
- mmu-miR-654-5p
